Organism: Xenopus tropicalis
Source: Alliance of Genome Resources disease annotations
Evidence codes: IEA electronic annotation

Associated genes (1):
- ank3 (ankyrin 3, node of Ranvier (ankyrin G)): implicated via orthology, IEA based on ANK3 (Hsa)

Disease: autosomal recessive intellectual developmental disorder 37
An autosomal recessive intellectual developmental disorder that has material basis in homozygous mutation in the ANK3 gene on chromosome 10q21.
Identifier: DOID:0081202
Synonyms: ANK3-RELATED CONDITION; INTELLECTUAL DISABILITY-HYPOTONIA-SPASTICITY-SLEEP DISORDER SYNDROME; mental retardation, autosomal recessive 37; MRT37
Parent terms: is a autosomal recessive intellectual developmental disorder
